Measles
Homo sapiens, Enrichr library Rare Diseases GeneRIF Gene Lists

Set type: genes associated with a disease
Resource: https://www.ncbi.nlm.nih.gov/gene/about-generif

Genes (168):
ACE, ACTB, ADAR, AGTR1, APOBEC3G, APOE, ASIC3, ATF7, ATP2C1, BSG, BTLA, C9orf72, CASP3, CD14, CD19, CD207, CD209, CD274, CD33, CD46, CD80, CD86, CD93, CFL1, COL1A1,
CRTC1, CTLA4, CXCL5, CXCL6, CXCL8, DDIT4, DHX58, ECHS1, EIF2AK2, EIF2S1, ELAVL1, ERBB2, FCGR1A, FCGR2A, FCGR3A, FOXO3, FURIN, GJB2, GZMB, HLA-A, HLA-B, HLA-C, HLA-DMA, HLA-DMB, HLA-DPA1,
HLA-DPB1, HLA-DQA1, HLA-DQB1, HLA-DRB1, HSP90AA1, HSPA5, IDO1, IFI44L, IFIH1, IFNA1, IFNA2, IFNAR1, IFNAR2, IFNB1, IFNG, IFNGR1, IFNL1, IGF1, IL10, IL10RA, IL10RB, IL12A, IL12B, IL12RB1, IL12RB2,
IL15, IL17F, IL18, IL18R1, IL1B, IL1R1, IL1RN, IL2, IL2RA, IL2RB, IL4, IL4R, IL6, IRF1, IRF3, IRGM, JAK1, KIR3DL1, LY96, MAP1LC3A, MAVS, MFN2, MIR128-1, MIR155, MIR181A1,
MIR31, MKRN1, MMP9, MS4A1, MX1, MYD88, NEAT1, NECTIN1, NECTIN4, NLRP3, PDCD1, PDCD1LG2, PIK3CA, PLAUR, PPA1, PPP5C, PRDX1, PRKRA, RAB11A, RAB9A, RAF1, RCHY1, RELA, RIGI, RIOK3,
SFPQ, SHCBP1, SIRT1, SLAMF1, SLC5A5, SMPD1, SOCS1, SOCS3, SP1, SPHK1, SQSTM1, SSX2IP, STAT1, STAT2, SYK, TAF12, TAP1, TAP2, TGFB1, TIMP1, TLR2, TLR3, TLR4, TLR5, TLR6,
TLR7, TLR8, TLR9, TNF, TNFRSF14, TNFRSF1A, TNFRSF1B, TNFSF10, TNFSF11, TNPO3, TREM2, TRIM22, TRIM25, TRIM5, TRIP6, TRPA1, TRPV1, TYROBP
